Sertoli cell proliferation (GO:0060011)
Mus musculus, miEAA, GO Annotations indirect mature

microRNAs (20):
mmu-miR-195a-5p, mmu-miR-216a-5p, mmu-miR-23a-3p, mmu-miR-125b-1-3p, mmu-miR-466c-3p, mmu-miR-1b-5p, mmu-miR-466m-3p, mmu-miR-497a-5p, mmu-miR-466p-3p, mmu-miR-466o-3p, mmu-miR-467a-5p, mmu-miR-3971, mmu-miR-29b-3p, mmu-miR-15b-5p, mmu-miR-466b-3p, mmu-miR-181a-5p, mmu-miR-503-5p, mmu-miR-16-5p, mmu-miR-5098, mmu-miR-27a-3p
